HAUS3 (Homo sapiens): relations recorded in MSigDB transcription factor motif sets

HAUS3 has its expression controlled by GABPA; GABPB2; NKX2-1; NR3C1; PAX4; SPI1; SPZ1; TP53; VDR.